Organism: Homo sapiens
Source: Probes & Drugs

Targets (7):
- GSK3B (glycogen synthase kinase 3 beta): biochemical pActivity 6.98
- CDK5 (cyclin dependent kinase 5): biochemical pActivity 4.5
- RPS6KB1 (ribosomal protein S6 kinase B1): biochemical pActivity 5.3
- CDK2 (cyclin dependent kinase 2): biochemical pActivity 4.65
- AURKB (aurora kinase B): biochemical pActivity 5.2
- ATG4B (autophagy related 4B cysteine peptidase): biochemical pActivity 5.8
- GSK3A (glycogen synthase kinase 3 alpha): other; biochemical pActivity 5.88

Compound: AR-AO-14418
